Metaphyseal Acroscyphodysplasia
Homo sapiens, Rat Genome Database disease ontology annotations

Identifier: DOID:9002333
Synonyms: cupped metaphyses and cone-shaped epiphyses of knees with brachydactyly; wedge-shaped epiphyses of knees
Parent terms: is a hereditary multiple exostoses; is a Congenital Hand Deformities
Evidence codes: IAGP association of genotype and phenotype

Genes annotated directly (1):
- PDE4D (phosphodiesterase 4D): IAGP from ClinVar PMID:24203977
